Organism: Mus musculus
Source: Alliance of Genome Resources disease annotations
Evidence codes: IEA electronic annotation; TAS traceable author statement

Associated genes (1):
- Stim1 (stromal interaction molecule 1): implicated, TAS (Stim1<tm1.1Pg>) PMID:31666234; TAS (Stim1<tm3Ics>) PMID:34359900; TAS (Stim1<tm3Ics>) PMID:30576443 | implicated via orthology, IEA based on STIM1 (Hsa)

Disease: tubular aggregate myopathy 1
A myopathy that is characterized by the presence of tubular aggregates in myofibrils and has material basis in heterozygous mutation in the STIM1 gene on chromosome 11p15.
Identifier: DOID:0080089
Synonyms: autosomal dominant myotubular myopathy; TAM1
Parent terms: is a autosomal dominant disease; is a Tubular Aggregate Myopathies
